Organism: Homo sapiens
Source: Enrichr library Orphanet Augmented 2021
Set type: genes associated with a disease
Resource: http://www.orphadata.org/

Genes (105):
ADGRE2 ADGRE5 ALPK1 ANXA11 APOBR APOL3 APOL6 AQP9 ARHGAP27 B2M BCL3 C5AR1 CASP1 CASP4 CCR1 CCR5 CD14 CD68 CIMAP1B CLEC7A CLN3 CTSS CXCL16 CYTH4 DENND2D
DHX58 DTX3L FCER1G FGD2 GBP2 HCAR2 HCAR3 IFI30 IFI35 IFIH1 IGSF6 IL10RB IL17F IL17RA IL17RC IL1RN IL4R IL6R IRF1 IRF2 IRF9 ITGAX ITGB2 LGALS9 LILRA6
LILRB2 LRP10 MKNK1 MLKL MOB3C MR1 MVP MYO1F NCF2 NCF4 NFAM1 NFKBIA NLRC5 NOD2 OAS1 OAS2 PARP12 PARP9 PHF11 PLEKHM1 PSD4 PSMB9 PTAFR RHBDF2 RIPK3
RNF135 RNF149 S100A8 S100A9 SECTM1 SIGLEC9 SLC11A1 SLC8B1 SP100 SP110 SQOR STAT6 SUSD6 TAP1 TAPBP TAPBPL TCIRG1 TLR2 TLR8 TNFRSF14 TNFRSF1B TNFSF10 TRADD TRAF3IP2 TRIM38
TYMP TYROBP VSIR ZC3H12A ZFP36

Gene list: Chronic mucocutaneous candidiasis ORPHA:1334
